# GOBP_HORMONE_TRANSPORT

Organism: Mus musculus
Source: MSigDB 2026.2.Mm, GO biological process

hormone transport

Members (436):
Aacs, Abat, Abca12, Abcb1a, Abcb1b, Abcc2, Abcc8, Abcg1, Acsl4, Acvr1c, Acvr2a, Acvr2b, Adcy5, Adcy8, Adcyap1, Adipoq, Adora1, Adora3, Adra2a, Agt, Agtr1a, Agtr2, Aimp1, Aldoa, Alox5,
Anxa1, Anxa5, Apln, Aqp1, Arhgef7, Arrb1, Atg7, Bad, Baiap3, Bglap2, Birc5, Blk, Bmal1, Bmp6, Brsk2, Btk, C1qtnf1, C1qtnf12, C1qtnf3, C2cd2l, Cacna1c, Cacna1d, Cacna1e, Cacna2d1, Cacng4,
Camk2n1, Camp, Capn10, Cartpt, Cask, Casr, Ccdc186, Cckar, Cckbr, Ccl5, Ccn3, Cd38, Cdk16, Cela2a, Cga, Chd7, Chga, Clcf1, Clock, Cnr1, Cntf, Cpe, Cplx1, Cplx3, Cpt1a,
Creb1, Crh, Crhbp, Crhr1, Crhr2, Cry1, Cry2, Crym, Cyb5r4, Cyp19a1, Cyp27b1, Cyp2j5, Dab2, Dgat1, Dio2, Doc2b, Drd2, Dynll1, Ecrg4, Edn1, Edn2, Edn3, Efna5, Egfr, Eipr1,
Ensa, Eny2, Epha5, Exoc3l, Fam3a, Fam3b, Fam3d, Ffar1, Ffar2, Ffar3, Ffar4, Fga, Fgb, Fgf23, Fgfr1, Fgfr4, Fgg, Fkbp1b, Foxa2, Foxd1, Foxl2, Foxo1, Fshb, Fshr, Fto,
Fzd4, G6pc2, Gabbr1, Gal, Galr1, Gata3, Gcg, Gck, Gdf9, Ghrh, Ghrhr, Ghrl, Ghsr, Gip, Gipr, Gja1, Glp1r, Glrx, Glud1, Glul, Gm28040, Gnai1, Gnao1, Gnaq, Gnas,
Gnaz, Gper1, Gpld1, Gpr119, Gpr27, Gpr39, Gpr68, Gprc6a, Grp, Hadh, Hcar2, Hcfc1, Hdac1, Hfe, Hif1a, Hmga1, Hmga2, Hmgcr, Hmgn3, Hnf1a, Hnf1b, Hnf4a, Htr1a, Htr2c, Htt,
Ifng, Igfbp3, Ighe, Il10, Il10ra, Il11, Il1b, Il1rn, Il6, Ildr1, Ildr2, Inha, Inhba, Inhbb, Irs1, Irs2, Isl1, Itsn1, Jagn1, Jak2, Kalrn, Kcnb1, Kcnj11, Kcnj6, Kcnk16,
Kcnk9, Kcnq1, Kdm5b, Kif5b, Kiss1r, Klf7, Lep, Lepr, Lif, Lrp1, Lrp5, Lrrc8a, Ltbp4, Lyn, Madd, Mafa, Map4k4, Mc4r, Mcu, Mfn2, Midn, Mir130a, Mir200a, Mir410, Mlxipl,
Mpc2, Mrgpre, Mtnr1a, Mtnr1b, Mup1, Mup11, Mup2, Mup3, Mup4, Mup5, Myb, Myh9, Myo5a, Myrip, Myt1, Nadk, Ncoa6, Ndufaf2, Nell2, Neurod1, Niban2, Nkx3-1, Nkx6-1, Nlgn2, Nmb,
Nmu, Nmur1, Nnat, Nos1, Nos2, Npff, Npvf, Npy1r, Nr0b2, Nr1d1, Nr1h4, Nrg1, Nrxn1, Nucb2, Oga, Oprk1, Oprm1, Osbp, Osm, Oxct1, Oxt, P2ry1, Park7, Pask, Pax8,
Pck2, Pclo, Pde1c, Pde3b, Pde4c, Pde8b, Pdx1, Per2, Pex5l, Pfkfb1, Pfkfb2, Pfkl, Pfkm, Pick1, Pim3, Piwil4, Pla2g3, Pla2g6, Pmch, Pomc, Ppard, Pparg, Ppp3ca, Ppp3cb, Prkaca,
Prkce, Prkd1, Prkn, Psmd9, Ptger3, Ptger4, Ptpmt1, Ptpn11, Ptprn, Ptprn2, Rab11b, Rab11fip1, Rab11fip2, Rab11fip3, Rab11fip5, Rab1a, Rab3a, Rab44, Rab8b, Rac1, Raf1, Rapgef4, Rasl10b, Rbm4, Rbp4,
Ren1, Rest, Retn, Rfx3, Rfx6, Rims2, Rph3al, Rptor, Runx1, Scg5, Sct, Selenom, Selenot, Serp1, Serpina7, Sidt2, Sirt1, Sirt3, Sirt4, Sirt6, Slc16a1, Slc16a10, Slc16a2, Slc17a4, Slc18a2,
Slc25a12, Slc25a22, Slc2a2, Slc30a8, Slc3a2, Slc7a5, Slc7a8, Slc8b1, Slc9b2, Slco1a5, Slco1c1, Slco4a1, Slco6c1, Smad2, Smad4, Smpd3, Snap23, Snap25, Snapin, Snord32a, Snord33, Snord34, Snord35a, Snx19, Snx4,
Sox11, Sox4, Spp1, Srebf1, Sri, Srrm3, Sstr5, Stx1a, Stx4a, Stxbp3, Stxbp4, Stxbp5l, Sybu, Syt13, Syt4, Syt7, Syt9, Sytl4, Tac1, Tacr1, Tacr2, Tacr3, Tardbp, Tbc1d1, Tbx3,
Tcf7l2, Tcirg1, Tfap2b, Tfr2, Tgs1, Tiam1, Tm7sf3, Tmf1, Tnf, Tnfsf11, Trh, Trpa1, Trpm2, Trpm4, Trpm5, Trpv4, Trpv6, Tspo, Tubb1, Tunar, Ube2q1, Ucn, Ucn2, Ucn3, Ucp2,
Uqcc2, Uts2, Vamp2, Vamp8, Vdr, Vgf, Vip, Vsnl1, Wnk4, Ywhaz, Zbed6

Exact source: GO:0009914
